# negative regulation of signal transduction

Organism: Mus musculus
Source: miEAA, miRPathDB GO Biological process mature

microRNAs (1):
mmu-miR-133b-3p
